Organism: Homo sapiens
Source: miEAA, GO Annotations indirect mature

microRNAs (3):
hsa-miR-335-5p, hsa-miR-19b-3p, hsa-miR-26b-5p

microRNA set: positive regulation of store-operated calcium channel activity (GO:1901341)
